Phenotype: Uncombable hair
Organism: Homo sapiens
Source: Human Phenotype Ontology gene annotations
Hair that is disorderly, stands out from the scalp, and cannot be combed flat.
Identifier: HP:0030056
Parent terms: is a Abnormality of hair texture

Genes with this phenotype in their diseases (7):
- HRURF (HR upstream open reading frame): hypotrichosis 4 (OMIM:146550, 1/1)
- PADI3 (peptidyl arginine deiminase 3): uncombable hair syndrome 1 (OMIM:191480)
- SKIC2 (SKI2 subunit of superkiller complex): Trichohepatoenteric syndrome (ORPHA:84064, frequent); trichohepatoenteric syndrome 2 (OMIM:614602)
- SKIC3 (SKI3 subunit of superkiller complex): Trichohepatoenteric syndrome (ORPHA:84064, frequent)
- TCHH (trichohyalin): uncombable hair syndrome 3 (OMIM:617252, 1/1)
- TGM3 (transglutaminase 3): uncombable hair syndrome 2 (OMIM:617251)
- TP63 (tumor protein p63): Rapp-Hodgkin syndrome (OMIM:129400, 1/1)
